Organism: Mus musculus
Source: miEAA, GO Annotations indirect mature

microRNAs (1):
- mmu-miR-124-3p

microRNA set: meiotic strand invasion involved in reciprocal meiotic recombination (GO:0010774)
